Regulation of T Cell Apoptotic Process (GO:0070232)
Homo sapiens, Enrichr library GO Biological Process 2026

Set type: genes annotated to a Gene Ontology biological process
Resource: http://www.geneontology.org/

Genes (12):
- CCL5 (C-C motif chemokine ligand 5)
- CD274 (CD274 molecule)
- IDO1 (indoleamine 2,3-dioxygenase 1)
- JAK3 (Janus kinase 3)
- LGALS16 (galectin 16)
- LGALS3 (galectin 3)
- PERP (p53 apoptosis effector related to PMP22)
- PIP (prolactin induced protein)
- PRELID1 (PRELI domain containing 1)
- PRKCQ (protein kinase C theta)
- PRKD2 (protein kinase D2)
- RIPK3 (receptor interacting serine/threonine kinase 3)
